rds
Homo sapiens, Harmonizome dataset GeneRIF Biological Term Annotations

Set type: biological term
Association: gene-biological term associations from literature-supported statements describing functions of genes
Measurement: association by literature curation

Genes (18):
- BEST1 (bestrophin 1)
- CA5A (carbonic anhydrase 5A)
- CA5B (carbonic anhydrase 5B)
- DBH (dopamine beta-hydroxylase)
- DRD1 (dopamine receptor D1)
- DRD2 (dopamine receptor D2)
- KIR2DL5A (killer cell immunoglobulin like receptor, two Ig domains and long cytoplasmic tail 5A)
- KIR2DS5 (killer cell immunoglobulin like receptor, two Ig domains and short cytoplasmic tail 5)
- KIR3DS1 (killer cell immunoglobulin like receptor, three Ig domains and short cytoplasmic tail 1)
- NOS3 (nitric oxide synthase 3)
- NPSR1 (neuropeptide S receptor 1)
- PRPH2 (peripherin 2)
- SERPINE1 (serpin family E member 1)
- SFTPA1 (surfactant protein A1)
- SFTPB (surfactant protein B)
- SFTPD (surfactant protein D)
- SLC6A3 (solute carrier family 6 member 3)
- VEGFA (vascular endothelial growth factor A)
